Transcription factor: PRDM4 (PR/SET domain 4)
Species: Homo sapiens
Database: ChEA3 tissue library, heart
Content: genes co-expressed with the factor in samples of this tissue

Co-expressed genes (300):
DCTN5, TAF5L, STAM, PPFIA1, MON1B, WASHC5, ANKFY1, CSNK2A1, ZNF140, API5, UTP4, LUZP1, FBXW8, SPTY2D1, PRKAB1, AMMECR1L, EXD2, RNF185, EXOSC10, ZSCAN32, NOL10, EAF1, ELMO2, ZNF275, TMEM254,
ELOA, LSG1, DGCR8, UNC119B, STX6, PHLPP2, RBM4B, NOP14, DNMBP, RCN1, TMEM260, STIM2, DYNC1LI2, CDC40, NVL, DHX57, RPP38, CERS2, ZNF416, PARP4, LL22NC03-80A10.6, NANP, DHX29, ZNF701, HEATR3,
WASHC2C, METTL6, ZBTB1, FAM168A, SIAH1, USP6NL, CDC123, CTTNBP2NL, SLC71A2, ODF2, ZNF773, EIF4E2, PA2G4, PRDM2, FBXO25, FBXW11, RPL7L1, PCGF3, DUSP18, POLR1E, MCM3AP, NUS1, KIAA1191, PABPC4, ZBTB35,
FAM149B1, MFAP3, EDRF1, BACE1, SKIC8, SATB2, SHQ1, PSPC1, WRN, NCBP3, RAD50, MTRF1L, UHRF2, FOXK2, POFUT1, TAB3, ZNF433, HSPA14, MTERF1, CYP2U1, EHBP1, AREL1, TBCE, CENPN, XYLB,
PRICKLE2, ITFG2, KCTD13, KLHL18, LRRC37A17P, MCPH1, WARS2, ZBED3, USP10, HNRNPA1L2, UBE2V1, CYB5B, ZNF256, RIC1, ZNF623, ZKSCAN2, PDPK1, TRIM39, BICD1, IQCK, GNPNAT1, TLK2, AFG3L1P, FAM86DP, CSNK1A1,
SETD4, SMAD1, ZNF304, ZNF28, LHX4, THUMPD3, PDCD6, DET1, BET1L, DGUOK, GTF3C2, TMEM184C, PTPN9, GPATCH2L, NBPF3, NBPF1, GLUD1, ZRANB1, PATL1, CSNK1G1, ZNF549, IK, DHX8, MPHOSPH10, USP30,
USP3, ZNF778, ZNF16, FAM53C, RP11-488L18.4, L3HYPDH, TTC5, DDX19A, MDM2, ACBD6, ZCCHC7, NIFK, ANKRD6, MNT, AGAP1, ACSF3, CTNS, SHLD2, YAE1, MEAK7, MMAA, TECPR2, EIF2AK3, PITPNA, CLSTN2,
SLX4, VPS52, RRN3, DPH3, MYADM, ZNF322, PKP4, SMURF1, SIAH2, NSUN3, ZNF410, STXBP4, YY1, CRY1, ZNF621, ZNF79, SETMAR, MED1, CLUHP3, MED27, BMS1, TRIM37, LSM11, SMIM15, HMGN4,
UBE2Q2, SEPTIN2, DTWD1, RNF111, WDR89, NAF1, LRRC37BP1, DNAJC16, ZNF526, GALNT7, GLG1, FAM120AOS, ANXA4, RAD52, EPC1, NCBP2, TMF1, ZDHHC20, CDYL2, ERCC8, HLCS, MED6, ATXN7L3B, STXBP5, SRGAP1,
ZNF317, CENPBD2P, ZNF816, ZSWIM8, TRIM35, FAM86C1P, CAPN5, ZNF625, ACVR2A, ZNF225, JRKL, DFFB, ERMAP, AP4B1, RAB11FIP2, OBI1, EIF4ENIF1, HAUS2, GNB4, STAU1, LRRC37B, INTS12, CRAMP1, GPATCH8, SLC25A44,
CEP170, ITPRIPL2, MAP4K5, DONSON, INTS3, GTF2IP20, CFAP44, ZMYM4, LARS1, TCTN2, CCDC6, SNX9, CHTOP, WDR77, CYP2E1, SEC31A, ARMCX4, ANKEF1, KTI12, OS9, ZNF134, ST13, FAM86B1, TET3, NUP214,
TIAL1, COG7, TK2, CATSPERE, SLC50A1, MIS12, BEND3, ZNF552, MGAT2, SLC38A9, CCDC32, PDP2, MIA3, TULP3, MOSMO, CCNC, WWOX, UFC1, BCR, ZKSCAN7, HTR7P1, ARL2BP, CDK2AP1, ZNF490, CCT6A3P
